Organism: Escherichia coli K-12
Source: Gene Ontology annotations
Aspect: biological process
Evidence codes: IBA biological aspect of ancestor

Genes annotated directly (1):
- minC (Z-ring positioning protein MinC): involved in, IBA

GO term: cytokinesis, division site positioning
The process in which a contractile ring is positioned in a specific location. This process is critical for both for both symmetric and asymmetric cell divisions.
Identifier: GO:0007105
Synonyms: cytokinesis, site selection; division plane positioning; site selection involved in cell cycle cytokinesis; site selection involved in cytokinesis
Parent terms: is a cytokinetic process
